acetylcholine receptor binding (GO:0033130)
Mus musculus, miEAA, GO Annotations indirect mature

microRNAs (67):
- mmu-miR-106a-5p
- mmu-miR-106b-5p
- mmu-miR-129-5p
- mmu-miR-135a-5p
- mmu-miR-136-5p
- mmu-miR-148a-3p
- mmu-miR-148b-3p
- mmu-miR-149-5p
- mmu-miR-152-3p
- mmu-miR-15a-5p
- mmu-miR-16-5p
- mmu-miR-17-5p
- mmu-miR-181a-5p
- mmu-miR-1896
- mmu-miR-1927
- mmu-miR-193a-3p
- mmu-miR-193b-3p
- mmu-miR-1960
- mmu-miR-1971
- mmu-miR-1981-5p
- mmu-miR-19b-3p
- mmu-miR-200b-3p
- mmu-miR-201-5p
- mmu-miR-20a-5p
- mmu-miR-20b-5p
- mmu-miR-27a-5p
- mmu-miR-290a-5p
- mmu-miR-291a-3p
- mmu-miR-292a-5p
- mmu-miR-294-3p
- mmu-miR-295-3p
- mmu-miR-297a-5p
- mmu-miR-297b-5p
- mmu-miR-297c-5p
- mmu-miR-302a-3p
- mmu-miR-302b-3p
- mmu-miR-302d-3p
- mmu-miR-3076-5p
- mmu-miR-3102-5p
- mmu-miR-3110-5p
- mmu-miR-324-3p
- mmu-miR-326-5p
- mmu-miR-338-3p
- mmu-miR-346-3p
- mmu-miR-3471
- mmu-miR-350-3p
- mmu-miR-362-5p
- mmu-miR-375-3p
- mmu-miR-411-5p
- mmu-miR-425-5p
- mmu-miR-486a-3p
- mmu-miR-486b-3p
- mmu-miR-511-5p
- mmu-miR-5125
- mmu-miR-532-5p
- mmu-miR-541-5p
- mmu-miR-5627-3p
- mmu-miR-592-5p
- mmu-miR-669n
- mmu-miR-6953-5p
- mmu-miR-6954-5p
- mmu-miR-6996-5p
- mmu-miR-703
- mmu-miR-758-3p
- mmu-miR-880-5p
- mmu-miR-9-5p
- mmu-miR-93-5p
